Kidney_Myers04_21genes
Homo sapiens, GeneSigDB

Table 3 Assessing relative expression of previously predicted RET target genes by microarray analysis For each gene  expression in the presence of RET9 relative to expression in RET-negative cells was evaluated  and genes were sorted on relative expression ratio. a Previous studies showing altered gene expression in response to RET. b Genes for which the ratio of relative expression was significant in paired t tests (P < 0.1).

Tissue: Kidney
Study organism: Human
Platform: Custom cDNA Array
Source paper: PMID 15231654, Table31

Genes (19):
- EIF4G3 (eukaryotic translation initiation factor 4 gamma 3)
- LOX (lysyl oxidase)
- PLOD2 (procollagen-lysine,2-oxoglutarate 5-dioxygenase 2)
- CXCL12 (C-X-C motif chemokine ligand 12)
- DCN (decorin)
- GJA1 (gap junction protein alpha 1)
- STC1 (stanniocalcin 1)
- JUN (Jun proto-oncogene, AP-1 transcription factor subunit)
- EGR1 (early growth response 1)
- CFL1 (cofilin 1)
- CCND1 (cyclin D1)
- CCND3 (cyclin D3)
- CDKN1B (cyclin dependent kinase inhibitor 1B)
- ENO2 (enolase 2)
- ITGA6 (integrin subunit alpha 6)
- FOS (Fos proto-oncogene, AP-1 transcription factor subunit)
- ANXA4 (annexin A4)
- PTN (pleiotrophin)
- TIMP3 (TIMP metallopeptidase inhibitor 3)
